Organism: Mus musculus
Source: Alliance of Genome Resources curated wild-type expression
Aspect: anatomical structure

Genes expressed here (12):
- Acta2: (TS27, immunohistochemistry) PMID:28454120; (TS28, immunohistochemistry) PMID:28454120
- Gtf2ird1 (general transcription factor II I repeat domain-containing 1): (TS28, knock-in reporter) PMID:17239664
- Itga4 (integrin alpha 4): (TS28, immunohistochemistry) PMID:7526952
- Kras (Kras proto-oncogene, GTPase): (TS28, immunohistochemistry) PMID:9362444
- Mocs2 (molybdenum cofactor synthesis 2): (TS28, knock-in reporter) PMID:27138983
- Ntf3 (neurotrophin 3): (TS28, knock-in reporter) PMID:20387078
- Pde3a (phosphodiesterase 3A, cGMP inhibited): (TS27, immunohistochemistry) PMID:28454120
- Phpt1 (phosphohistidine phosphatase 1): (TS28, immunohistochemistry) PMID:19396692
- Slc1a4 (solute carrier family 1 (glutamate/neutral amino acid transporter), member 4): (TS28, immunohistochemistry) PMID:15631009
- Synm (synemin, intermediate filament protein): (TS27, immunohistochemistry) PMID:15265691; (TS28, immunohistochemistry) PMID:15265691
- Trpv1 (transient receptor potential cation channel, subfamily V, member 1): (TS28, immunohistochemistry) PMID:16142452; (TS27, immunohistochemistry) PMID:16142452
- Vcam1 (vascular cell adhesion molecule 1): (TS28, immunohistochemistry) PMID:7526952

Structure: stomach smooth muscle
Identifier: EMAPA:35823
Parent terms: is a alimentary system smooth muscle; part of stomach wall
